Relations of Homo sapiens BUB1B in MSigDB transcription factor motif sets, through Pathway Commons

BUB1B has its expression controlled by ESRRA; ETS2; SF1.